# reaction

Organism: Homo sapiens
Source: Harmonizome dataset GeneRIF Biological Term Annotations
Set type: biological term
Association: gene-biological term associations from literature-supported statements describing functions of genes
Measurement: association by literature curation

Genes (509):
AASDH ABCA1 ABCA7 ABCB1 ACLY ACP1 ADAM17 ADAMTS13 ADCY1 ADCY3 ADCY8 ADPRS AGXT AHCY AICDA AKR1B10 ALAD ALDH2 ALK ALKBH8 ALOX15 ALOX15B AMFR AMPD3 AMY1A
APEX1 APOA1 APOA2 APOBEC3G APTX AQP4 AR ARHGDIA ARNT ARSA ASAH1 ASS1 ATAT1 ATF6 ATM ATOX1 AURKA AZGP1 B2M BAX BCAT2 BCHE BCKDHB BCR BDNF
BIN1 BIRC5 BLM BTG2 C3 C4A C4B CA6 CALD1 CAMTA1 CAPN3 CASP3 CASP8 CATSPER1 CBS CCAR2 CCL17 CCL2 CCL26 CCL27 CCNT1 CCR5 CD14 CD1B CD24
CD28 CD40 CD40LG CD44 CD46 CD5 CD80 CD83 CDC34 CDC42 CDH1 CDK2 CDK9 CDKN2A CEBPA CEBPB CEBPD CFTR CHD4 CHEK1 CHKA CHM CHRNA7 CKM CLEC7A
CNR1 CNTF COL1A1 CPB2 CREBBP CRH CRHR2 CRISP2 CRP CRTC1 CSF2 CSF3 CTLA4 CUBN CUL4A CUL4B CXCL8 CXCR3 CYB561D2 CYP19A1 CYP21A2 CYP24A1 CYP2A6 CYP2B6 CYP2C8
CYP2C9 CYP2J2 CYP3A5 CYP4B1 CYP7A1 DBH DCLRE1C DDX17 DEFB1 DEFB103B DHDH DHFR DHODH DMBT1 DMC1 DMD DNAJA1 DOCK9 DOHH DRD4 DTL EDNRA EDNRB EEF1A1 EEF1B2
EGFR EGLN1 ELAVL1 EMX2 ENG ENO2 ENPP3 EOLA1 EP400 EPHX1 EPO EPPIN ERBB3 ERBB4 ERCC1 ERCC6 ETV6 EVA1C F10 F13A1 F2 F5 F8 FAS FASLG
FEN1 FGF2 FGFR1 FHIT FIP1L1 FLT1 FLT3 FMO3 FN1 FOLH1 FOXA2 FOXP3 FXN GABBR1 GADD45A GBP1 GBP5 GC GCG GCLC GDPGP1 GFPT1 GGCX GGH GH1
GLRA1 GPLD1 GRIA2 GSN GSTM1 GSTO1 GSTT1 H2AX H6PD HAMP HIF1A HIF1AN HLA-B HLA-G HMBS HMGCL HMHB1 HMOX1 HNRNPA2B1 HNRNPF HOGA1 HP HPRT1 HPX HRAS
HSD11B1 HSD17B7 HSP90AA1 HSPA8 HTT IAPP ICAM1 IDH3G IDO1 IFNG IGES IGF2 IGHE IL10 IL13RA1 IL17A IL18 IL1RN IL31 IL33 IL33R IL4 IL6 INS ITGA4
JUN KAT2A KAT2B KAT5 KDM4C KLKB1 KMT5A LALBA LCAT LDHA LDLR LEP LILRB1 LRAT LRPAP1 LRRK2 LTB LTC4S LY96 MAML2 MAP2K6 MAP3K5 MAP4K2 MAPK1 MAPK14
MAPT MASP1 MC1R MICA MIR143 MIR499A MLANA MMACHC MMP10 MMP2 MMP8 MMP9 MOV10 MPG MPL MPO MPST MRE11 MT2A MTARC1 MTARC2 MTHFR MTOR MTREX MUC1
MYB MYC MYCN NAMPT NAPA NAT1 NBN NEWENTRY NF1 NFKB1 NKX2-1 NME1 NME2 NOD2 NOS2 NOS3 NPAT NPLOC4 NPM1 NPY1R NPY2R NQO2 NR3C1 NSUN2 NUDT9
NVL OLR1 OPRM1 P2RY12 PAEP PAH PAK2 PARK7 PARP1 PAX8 PCNA PCSK9 PCYT2 PDE4B PDGFRA PDGFRB PDYN PEPD PF4 PIN1 PLA2G7 PLAU PLD2 PLG PLK1
PLN PML PNKP PNMT PNN POLB POLH POLK POLR2A POR PPIA PRAM1 PRDX2 PRDX3 PRDX4 PRF1 PRKCB PRKDC PRKRA PRL PRNP PSAP PSMD4 PTGER2 PTGER4
PTGIS PTGS2 PTPN1 PTPRA PTX3 PYGM PZP RAB1A RAB1B RAB27A RAB3IL1 RAB5A RAB8A RABGEF1 RAD18 RAD50 RAD51 RARA RASSF1 RB1 RBFOX3 RDH10 RECQL5 REN REV1
RHBDD2 RHCE RHOQ RIGI RIN1 RNF41 RPS19 RSAD2 RSF1 RUNX1 S100A9 SAA1 SCA20 SCD SCGN SCLY SCN4A SCN5A SCNN1D SDF4 SERPINA6 SERPINE1 SHH SHOX2 SHPK
SIRT1 SIRT2 SLC11A1 SLC2A1 SLC35B2 SLC35B3 SLC6A4 SLPI SMARCB1 SMN1 SMPD1 SMTN SNAI1 SOD1 SOX2 SPA17 SPACA4 SPAG8 SPATA9 SPDL1 SPI1 SRC SRM STAT3 SYNGAP1
TAGLN TAPBP TARDBP TBC1D20 TERT TEX101 TGM2 TGS1 THBS1 TIMP2 TIPE2 TLR10 TLR2 TLR3 TLR4 TLR5 TLR8 TLR9 TNF TNFAIP6 TNFRSF11A TNFRSF11B TNFRSF6B TNFSF11 TOB1
TOP1 TOP2A TP53 TPH2 TPMT TPT1 TREM1 TRNT1 TRPM2 TSHR TXN TXNIP TYMP TYR UBA5 UBD UFD1 UGDH UGT1A9 VAMP2 VAPB VCAM1 VCAN VCP VDR
VEGFA VIP WARS1 WRN WT1 WWTR1 XBP1 XPC YARS1
